Drug targets in DrugBank (Homo sapiens), target genes, then the drug

MAPK14: Inhibitor of P38 Kinase
MAPK14, MAPK13, MAPK11, MAPK12: KC706
MAPK14: Losmapimod
MAPK14: N,4-dimethyl-3-[(1-phenyl-1H-pyrazolo[3,4-d]pyrimidin-4-yl)amino]benzamide
MAPK14: N-(3-TERT-BUTYL-1H-PYRAZOL-5-YL)-N'-{4-CHLORO-3-[(PYRIDIN-3-YLOXY)METHYL]PHENYL}UREA
MAPK14: N-(3-cyanophenyl)-2'-methyl-5'-(5-methyl-1,3,4-oxadiazol-2-yl)-4-biphenylcarboxamide
MAPK14: N-(cyclopropylmethyl)-2'-methyl-5'-(5-methyl-1,3,4-oxadiazol-2-yl)biphenyl-4-carboxamide
MAPK14: N-[(3Z)-5-Tert-butyl-2-phenyl-1,2-dihydro-3H-pyrazol-3-ylidene]-N'-(4-chlorophenyl)urea
MAPK14: N-[2-methyl-5-(methylcarbamoyl)phenyl]-2-{[(1R)-1-methylpropyl]amino}-1,3-thiazole-5-carboxamide
MAPK14: N-[4-CHLORO-3-(PYRIDIN-3-YLOXYMETHYL)-PHENYL]-3-FLUORO-
MAPK14: N-cyclopropyl-2',6-dimethyl-4'-(5-methyl-1,3,4-oxadiazol-2-yl)biphenyl-3-carboxamide
MAPK14: N-cyclopropyl-3-{[1-(2,4-difluorophenyl)-7-methyl-6-oxo-6,7-dihydro-1H-pyrazolo[3,4-b]pyridin-4-yl]amino}-4-methylbenzamide
MAPK14: N-cyclopropyl-4-methyl-3-[1-(2-methylphenyl)phthalazin-6-yl]benzamide
MAPK14: N-cyclopropyl-4-methyl-3-{2-[(2-morpholin-4-ylethyl)amino]quinazolin-6-yl}benzamide
MAPK14: N-ethyl-4-{[5-(methoxycarbamoyl)-2-methylphenyl]amino}-5-methylpyrrolo[2,1-f][1,2,4]triazine-6-carboxamide
MAPK14, MAPK11, MAPK12: Neflamapimod
MAPK14: N~3~-cyclopropyl-N~4~'-(cyclopropylmethyl)-6-methylbiphenyl-3,4'-dicarboxamide
MAPK14: Ozagrel
MAPK14, PDGFRB, KIT, SRC, FGFR1, ABL1, LCK, PDGFRA, EGFR: PD-166326
MAPK14: PH-797804
MAPK14: Pamapimod
MAPK14: R-1487
MAPK14: SD-0006
MAPK14: Triazolopyridine
MAPK14: [5-AMINO-1-(4-FLUOROPHENYL)-1H-PYRAZOL-4-YL](3-{[(2R)-2,3-DIHYDROXYPROPYL]OXY}PHENYL)METHANONE
MAPK14: [5-AMINO-1-(4-FLUOROPHENYL)-1H-PYRAZOL-4-YL][3-(PIPERIDIN-4-YLOXY)PHENYL]METHANONE
MAPK3, HASPIN, CSNK1G2: 5-iodotubercidin
MAPK3, PRKCB, EGF, RAF1, CCKAR, CCKBR: Cholecystokinin
MAPK3, AKR1B1, AKR1B10, PTGDR2, PPARD, PTGS2, PTGS1: Sulindac
MAPK8: 2-({2-[(3-HYDROXYPHENYL)AMINO]PYRIMIDIN-4-YL}AMINO)BENZAMIDE
MAPK8: 2-fluoro-6-{[2-({2-methoxy-4-[(methylsulfonyl)methyl]phenyl}amino)-7H-pyrrolo[2,3-d]pyrimidin-4-yl]amino}benzamide
MAPK8, MAPK8IP1: 5-CYANO-N-(2,5-DIMETHOXYBENZYL)-6-ETHOXYPYRIDINE-2-CARBOXAMIDE
MAPK8, MAPK8IP1: 6-CHLORO-9-HYDROXY-1,3-DIMETHYL-1,9-DIHYDRO-4H-PYRAZOLO[3,4-B]QUINOLIN-4-ONE
MAPK8, MAPK8IP1: N-(4-AMINO-5-CYANO-6-ETHOXYPYRIDIN-2-YL)-2-(4-BROMO-2,5-DIMETHOXYPHENYL)ACETAMIDE
MAPK8IP1, KRT2, KRT12: Anthralin
MAPK9: N-{3-[5-(1H-1,2,4-triazol-3-yl)-1H-indazol-3-yl]phenyl}furan-2-carboxamide
MAPKAP1: Palomid 529
MAPKAPK2: (10R)-10-methyl-3-(6-methylpyridin-3-yl)-9,10,11,12-tetrahydro-8H-[1,4]diazepino[5',6':4,5]thieno[3,2-f]quinolin-8-one
MAPKAPK2, CDK2: (3R)-3-(aminomethyl)-9-methoxy-1,2,3,4-tetrahydro-5H-[1]benzothieno[3,2-e][1,4]diazepin-5-one
MAPKAPK2: (4R)-N-[4-({[2-(DIMETHYLAMINO)ETHYL]AMINO}CARBONYL)-1,3-THIAZOL-2-YL]-4-METHYL-1-OXO-2,3,4,9-TETRAHYDRO-1H-BETA-CARBOLINE-6-CARBOXAMIDE
